duplicated collecting system
Homo sapiens, Harmonizome dataset HPO Gene-Disease Associations

A duplication of the collecting system of the kidney. (Human Phenotype Ontology, HP_0000081)

Link: http://compbio.charite.de/hpoweb/showterm?id=HP:0000081
Set type: phenotype
Association: gene-phenotype associations by mapping disease genes to disease phenotypes
Measurement: association by data aggregation

Genes (8):
- FANCA (FA complementation group A)
- FANCC (FA complementation group C)
- FANCD2 (FA complementation group D2)
- FANCE (FA complementation group E)
- PIGA (phosphatidylinositol glycan anchor biosynthesis class A)
- PIGL (phosphatidylinositol glycan anchor biosynthesis class L)
- TNXB (tenascin XB)
- TP63 (tumor protein p63)
